chemical compound accumulation: increased (ergosterol)
Candida albicans SC5314, Candida Genome Database phenotype annotations

Parent terms: is a chemical compound accumulation: increased

Genes whose perturbation gives this phenotype (1):
- PDE2 (3',5'-cyclic-nucleotide phosphodiesterase): null, homozygous diploid, classical genetics PMID:15789349
